IMP biosynthetic process
Rattus norvegicus, Gene Ontology annotations

The chemical reactions and pathways resulting in the formation of IMP, inosine monophosphate.

Identifier: GO:0006188
Synonyms: IMP anabolism; IMP biosynthesis; IMP formation; IMP synthesis
Parent terms: is a purine ribonucleotide biosynthetic process; is a purine ribonucleoside monophosphate biosynthetic process; is a IMP metabolic process
Child terms with annotated genes: 'de novo' IMP biosynthetic process (6); IMP salvage (5)
Aspect: biological process
Evidence codes: IBA biological aspect of ancestor; IEA electronic annotation; ISO sequence orthology

Genes annotated directly (3):
- Ampd1 (adenosine monophosphate deaminase 1): involved in, IBA
- Ampd2 (adenosine monophosphate deaminase 2): acts upstream of or within, ISO | involved in, IBA; IEA
- Ampd3 (adenosine monophosphate deaminase 3): acts upstream of or within, ISO | involved in, IBA

Further genes annotated to more specific terms (8):
- Adsl (adenylosuccinate lyase)
- Paics (phosphoribosylaminoimidazole carboxylase and phosphoribosylaminoimidazolesuccinocarboxamide synthase)
- Atic (5-aminoimidazole-4-carboxamide ribonucleotide formyltransferase/IMP cyclohydrolase)
- Hprt1 (hypoxanthine phosphoribosyltransferase 1)
- Gart (phosphoribosylglycinamide formyltransferase, phosphoribosylglycinamide synthetase, phosphoribosylaminoimidazole synthetase)
- Pfas (phosphoribosylformylglycinamidine synthase)
- Aprt (adenine phosphoribosyl transferase)
- Ppat (phosphoribosyl pyrophosphate amidotransferase)
